Relations of Homo sapiens CCN3 in curated interaction databases, through Pathway Commons

CCN3 interacts with ADSL (IntAct/BioGRID) [PMID 21988832]; ANKRD11 (IntAct/BioGRID) [PMID 32296183]; APOL6 (IntAct/BioGRID) [PMID 32296183]; C11orf87 (IntAct/BioGRID) [PMID 32296183]; CCN2 (HPRD) [PMID 9927660]; CDK2 (BioGRID) [PMID 15647383]; CDKN1A (BioGRID) [PMID 8756624]; COL8A1 (IntAct/BioGRID) [PMID 32296183]; DLL1 (HPRD) [PMID 12050162]; FAM90A1 (IntAct/BioGRID) [PMID 32296183]; FBLN1 (BioGRID/HPRD) [PMID 9927660]; FBXO21 (BioGRID) [PMID 26186194]; FN1 (BioGRID/HPRD) [PMID 12902636]; FRS3 (IntAct/BioGRID) [PMID 32296183]; FXR1 (IntAct/BioGRID) [PMID 21653829]; FXR2 (IntAct/BioGRID) [PMID 21653829]; GJA1 (HPRD) [PMID 15181016]; HOXA1 (IntAct/BioGRID) [PMID 21653829, 32296183]; IGF1 (BioGRID/HPRD) [PMID 10084601]; IGF2 (BioGRID/HPRD) [PMID 10084601]; INS (BioGRID/HPRD) [PMID 10084601]; ITGAV (BioGRID/HPRD) [PMID 12695522, 12902636]; ITGB1 (HPRD) [PMID 12695522]; ITGB3 (HPRD) [PMID 12902636]; KRTAP5-6 (IntAct/BioGRID) [PMID 32296183].
CCN3 interacts with LCE1A (IntAct/BioGRID) [PMID 32296183]; LCE3D (IntAct/BioGRID) [PMID 32296183]; MACO1 (IntAct) [PMID 32296183]; NFKB1 (IntAct/BioGRID) [PMID 26186194, 28514442, 33961781]; NID2 (BioGRID) [PMID 32296183]; NOTCH1 (BioGRID/HPRD) [PMID 12050162]; POLR2L (BioGRID/HPRD) [PMID 10474687]; POU4F2 (IntAct/BioGRID) [PMID 32296183]; RECK (BioGRID) [PMID 32296183]; RELA (IntAct/BioGRID) [PMID 26186194, 28514442, 33961781]; S100A4 (BioGRID/HPRD) [PMID 12147716]; TGOLN2 (BioGRID) [PMID 35696571]; TNIP3 (IntAct/BioGRID) [PMID 32296183]; ZNF330 (IntAct/BioGRID) [PMID 32296183].
CCN3 is in a complex with FN1 (CORUM) [PMID 12902636]; ITGA5 (CORUM) [PMID 12902636]; ITGAV (CORUM) [PMID 12902636]; ITGB1 (CORUM) [PMID 12902636]; ITGB3 (CORUM) [PMID 12902636].